Organism: Bos taurus
Source: Gene Ontology annotations
Aspect: molecular function
Evidence codes: ISS sequence or structural similarity

Genes annotated directly (1):
- UCHL3 (ubiquitin C-terminal hydrolase L3): enables, ISS

GO term: cysteine-type deNEDDylase activity
An thiol-dependent isopeptidase activity that cleaves NEDD8 from a target protein to which it is conjugated.
Identifier: GO:0140757
Parent terms: is a cysteine-type peptidase activity; is a deNEDDylase activity
